# Npas3

Organism: Mus musculus
Source: miEAA, miRTarBase mature

microRNAs (5):
mmu-miR-1953, mmu-miR-3076-5p, mmu-miR-709, mmu-miR-743a-3p, mmu-miR-743b-3p
